microRNA set: coumarin metabolic process (GO:0009804)
Species: Homo sapiens
Database: miEAA, GO Annotations indirect mature

microRNAs (3):
hsa-miR-3679-3p, hsa-miR-141-5p, hsa-miR-26b-5p
